# Monocular strabismus

Organism: Homo sapiens
Source: Human Phenotype Ontology gene annotations

A type of strabismus in which the fixating eye is always the same one, while the other eye is constantly deviated. Monocular strabismus is to be distinguished from alternating strabismus, in which either of the eyes 'squints' at different times.

Genes with this phenotype in their diseases (1):
- H4C5 (H4 clustered histone 5): Tessadori-Van Haaften neurodevelopmental syndrome 3 (OMIM:619950, 1/17)

Identifier: HP:0010877
Synonyms: Unilateral strabismus
Parent terms: is a Strabismus
